Organism: Rattus norvegicus
Source: Gene Ontology annotations
Aspect: biological process
Evidence codes: IBA biological aspect of ancestor; ISO sequence orthology

Genes annotated directly (3):
- Chga (chromogranin A): acts upstream of or within, ISO
- Cpe (carboxypeptidase E): acts upstream of or within, ISO
- Scg3 (secretogranin III): acts upstream of or within, ISO | involved in, IBA

Further genes annotated to more specific terms (1):
Srgn

GO term: protein localization to secretory granule
A process in which a protein is transported to, or maintained in, a location within a secretory granule.
Identifier: GO:0033366
Synonyms: protein localisation in secretory granule; protein localization in secretory granule
Parent terms: is a protein localization to organelle
Child terms with annotated genes: protein localization to mast cell secretory granule (1); protein localization to T cell secretory granule (1)
